Pathway: BIOCARTA_NGF_PATHWAY
Species: Homo sapiens
Database: MSigDB C2, Enrichment Map gene sets

Genes (17):
JUN SOS1 MAPK8 PLCG1 DPM2 RAF1 NGFR FOS HRAS MAP2K1 NGF MAPK3 CSNK2A1 GRB2 SHC1 PIK3CA PIK3R1
